# Rolandic epilepsy-speech dyspraxia syndrome

Organism: Homo sapiens
Source: Orphanet rare diseases and associated genes

Rolandic epilepsy-speech dyspraxia syndrome is a rare, genetic epilepsy characterized by speech disorder (including a range of symptoms from dysarthria, speech dyspraxia, receptive and expressive language delay/regression and acquired aphasia to subtle impairments of conversational speech) and epilepsy (mostly focal and secondary generalized childhood-onset seizures, sometimes with aura). Mild to severe intellectual disability may also be observed.

Associated genes (2):
- SRPX2 (sushi repeat containing protein X-linked 2): disease-causing germline mutation(s), PMID:16497722
- GRIN2A (glutamate ionotropic receptor NMDA type subunit 2A): disease-causing germline mutation(s), PMID:23933818

Identifier: ORPHA:163721
Parent terms: is a Childhood-onset epilepsy syndrome; is a Rare syndromic intellectual disability without multiple congenital anomalies/dysmorphic syndrome
